# nuclear inner membrane organization

Organism: Schizosaccharomyces pombe
Source: Gene Ontology annotations
Aspect: biological process
Evidence codes: IBA biological aspect of ancestor; IEA electronic annotation; IGI genetic interaction

A process that is carried out at the cellular level which results in the assembly, arrangement of constituent parts, or disassembly of the nuclear inner membrane.

Genes annotated directly (2):
- ima1 (inner nuclear membrane protein Ima1): involved in, IGI with lem2 PMID:21880100; IEA; IBA
- lem2 (LEM domain nuclear inner membrane protein Heh1/Lem2): involved in, IGI with ima1 PMID:21880100

Identifier: GO:0071765
Synonyms: nuclear inner membrane organisation
Parent terms: is a nuclear membrane organization
